# developmental and epileptic encephalopathy 84

Organism: Drosophila melanogaster
Source: Alliance of Genome Resources disease annotations
Evidence codes: IEA electronic annotation

A developmental and epileptic encephalopathy characterized by onset in the first months or years of life of refractory seizures, severely impaired global development, impaired intellectual development, absent speech, and inability to walk that has material basis in homozygous or compound heterozygous mutation in the UGDH gene on chromosome 4p14.

Associated genes (1):
- sgl (sugarless): implicated via orthology, IEA based on UGDH (Hsa)

Identifier: DOID:0112219
Synonyms: DEE84; early infantile epileptic encephalopathy 84; EIEE84; Jamuar syndrome; UGDH-RELATED CONDITION
Parent terms: is a early infantile epileptic encephalopathy; is a autosomal recessive disease; is a developmental and epileptic encephalopathy
